# Hypoplastic pubic bone

Organism: Homo sapiens
Source: Human Phenotype Ontology gene annotations

Underdevelopment of the pubis, which together with the ilium and the ischium, is one of the three bones that make up the hip bone.

Genes with this phenotype in their diseases (12):
- COL11A2 (collagen type XI alpha 2 chain): fibrochondrogenesis 2 (OMIM:614524, 2/2)
- COL2A1 (collagen type II alpha 1 chain): Torrance type platyspondylic dysplasia (OMIM:151210); spondyloepimetaphyseal dysplasia, Strudwick type (OMIM:184250); Spondyloepimetaphyseal dysplasia congenita, Strudwick type (ORPHA:93346, frequent)
- HSPG2 (heparan sulfate proteoglycan 2): Dyssegmental dysplasia, Silverman-Handmaker type (ORPHA:1865, occasional)
- CCDC8 (coiled-coil domain containing 8 subunit of 3M complex): 3M syndrome (ORPHA:2616, very frequent)
- INTU (inturned planar cell polarity protein): short-rib thoracic dysplasia 20 with polydactyly (OMIM:617925, 2/2)
- MATN3 (matrilin 3): spondyloepimetaphyseal dysplasia, matrilin-3 type (OMIM:608728)
- CUL7 (cullin 7): 3M syndrome (ORPHA:2616, very frequent)
- SETBP1 (SET binding protein 1): Schinzel-Giedion syndrome (ORPHA:798, occasional)
- TBX15 (T-box transcription factor 15): pelviscapular dysplasia (OMIM:260660)
- INPPL1 (inositol polyphosphate phosphatase like 1): opsismodysplasia (OMIM:258480, 1/9); Opsismodysplasia (ORPHA:2746, very frequent)
- FGFR2 (fibroblast growth factor receptor 2): bent bone dysplasia syndrome 1 (OMIM:614592, 4/4)
- OBSL1 (obscurin like cytoskeletal adaptor 1): 3M syndrome (ORPHA:2616, very frequent)

Further genes annotated to more specific terms (8):
ABCC9, CPLX1, CTBP1, KAT6B, LETM1, NELFA, NSD2, PIGG

Identifier: HP:0003173
Synonyms: Hypoplastic pubic bones; Hypoplastic pubis
Parent terms: is a Aplasia/Hypoplasia of the pubic bone
Child terms with annotated genes: Hypoplastic ischiopubic ramus (1); Hypoplastic pubic ramus (7)
